Organism: Drosophila melanogaster
Source: Gene Ontology annotations
Aspect: molecular function
Evidence codes: IEA electronic annotation

Genes annotated directly (1):
- ATP8A (ATPase 8A): enables, IEA

GO term: phosphatidylserine floppase activity
Catalysis of the movement of phosphatidylserine from the cytosolic to the exoplasmic leaflet of a membrane, using energy from the hydrolysis of ATP.
Identifier: GO:0090556
Synonyms: phosphatidylserine floppase activity (cytosolic to exoplasmic leaflet)
Parent terms: is a floppase activity
